K Homology domain
Homo sapiens, Harmonizome dataset InterPro Predicted Protein Domain Annotations

Link: https://www.ebi.ac.uk/interpro/entry/IPR004087
Set type: protein domain
Association: protein-protein domain associations by sequence similarity to domain signatures
Measurement: association by computational motif search

Genes (39):
PCBP1, HDLBP, ANKHD1-EIF4EBP3, AKAP1, RPS3, KHDRBS2, QKI, NOVA1, PNPT1, DDX43, PCBP3, FXR1, ASCC1, MEX3C, TDRKH, FMR1, KRR1, MEX3A, IGF2BP1, SF1, IGF2BP2, ANKRD17, PCBP4, MEX3D, FUBP1,
FUBP3, PNO1, FXR2, KHDRBS3, HNRNPK, PCBP2, KHSRP, DDX53, DPPA5, BICC1, IGF2BP3, MEX3B, NOVA2, KHDRBS1
